GO term: medium-chain fatty acid transport
Species: Bos taurus
Database: Gene Ontology annotations
Description: The directed movement of a medium-chain fatty acid into, out of or within a cell, or between cells, by means of some agent such as a transporter or pore. A medium-chain fatty acid has an aliphatic tail containing 6 to 12 carbons.
Identifier: GO:0001579
Parent terms: is a fatty acid transport
Aspect: biological process
Evidence codes: IBA biological aspect of ancestor

Genes annotated directly (1):
- SLC27A1 (solute carrier family 27 member 1): involved in, IBA
